# R2TP complex

Organism: Bos taurus
Source: Gene Ontology annotations
Aspect: cellular component
Evidence codes: IBA biological aspect of ancestor; IEA electronic annotation; ISS sequence or structural similarity

A highly conserved protein complex comprised of two ATP-dependent DNA helicases (Rvb1p and Rvb2p in yeast, Pontin52 and Reptin52 in humans), Pih1p in yeast or PIH1D1 in humans, and Tah1 in yeast or RPAP3 in humans. The complex associates with Hsp90 and is thought to have a role in assembly of large protein or protein/nucleic acid complexes. In this role it is involved in multiple processes such as box C/D snoRNP biogenesis, phosphatidylinositol-3 kinase-related protein kinase (PIKK) signaling, RNA polymerase II assembly, and others.

Genes annotated directly (4):
- PIH1D1 (PIH1 domain containing 1): part of, IEA; IBA
- PIH1D2 (PIH1 domain containing 2): part of, IBA
- RUVBL2 (RuvB like AAA ATPase 2): part of, IBA; IEA; ISS
- RUVBL1 (RuvB like AAA ATPase 1): part of, IEA

Identifier: GO:0097255
Parent terms: is a protein-containing complex
